Organism: Homo sapiens
Source: DSigDB
Evidence: ChEMBL activity

Targets (3):
- KAT2A (lysine acetyltransferase 2A): Potency 28183.8 nM
- NPSR1 (neuropeptide S receptor 1): Potency 12589.3 nM
- ABCB1 (ATP binding cassette subfamily B member 1)

Compound: ritonavir
